# CPSF1 (cleavage and polyadenylation specific factor 1)

Organism: Homo sapiens
Source: ChIP-Atlas target genes
Method: ChIP-seq peaks within 1 kb of the transcription start site, averaged over public experiments; at most 1,000 genes are listed

Genes ranked by mean peak score (46):
- H3C15 (H3 clustered histone 15)
- H3C14 (H3 clustered histone 14)
- H2AC19 (H2A clustered histone 19)
- H2AC18 (H2A clustered histone 18)
- H2BC5 (H2B clustered histone 5)
- POLR2J3 (RNA polymerase II subunit J3)
- FLOT1 (flotillin 1)
- H1-2 (H1.2 linker histone, cluster member)
- H4C12 (H4 clustered histone 12)
- CD68 (CD68 molecule)
- TSC1 (TSC complex subunit 1)
- GFI1B (growth factor independent 1B transcriptional repressor)
- H1-4 (H1.4 linker histone, cluster member)
- RHOT2 (ras homolog family member T2)
- HNRNPF (heterogeneous nuclear ribonucleoprotein F)
- GTF2IRD2B (GTF2I repeat domain containing 2B)
- MTMR12 (myotubularin related protein 12)
- FAM156A (family with sequence similarity 156 member A)
- CYCS (cytochrome c, somatic)
- AMDHD2 (amidohydrolase domain containing 2)
- SLC26A6 (solute carrier family 26 member 6)
- ZNF384 (zinc finger protein 384)
- SLC39A13 (solute carrier family 39 member 13)
- ADPRS (ADP-ribosylserine hydrolase)
- TRIP13 (thyroid hormone receptor interactor 13)
- BRD9 (bromodomain containing 9)
- MSTO1 (misato mitochondrial distribution and morphology regulator 1)
- NRAS (NRAS proto-oncogene, GTPase)
- H1-5 (H1.5 linker histone, cluster member)
- SCRIB (scribble planar cell polarity protein)
- RBM10 (RNA binding motif protein 10)
- NDUFB11 (NADH:ubiquinone oxidoreductase subunit B11)
- H2BC21 (H2B clustered histone 21)
- H2AC21 (H2A clustered histone 21)
- H2AC20 (H2A clustered histone 20)
- WDR74 (WD repeat domain 74)
- ZER1 (zyg-11 related cell cycle regulator)
- RIMOC1 (RAB7A interacting MON1-CCZ1 complex subunit 1)
- TOR2A (torsin family 2 member A)
- BRIX1 (biogenesis of ribosomes BRX1)
- H3C3 (H3 clustered histone 3)
- SECISBP2 (SECIS binding protein 2)
- PHKA2 (phosphorylase kinase regulatory subunit alpha 2)
- HSPA8 (heat shock protein family A (Hsp70) member 8)
- TMEM52 (transmembrane protein 52)
- CPSF2 (cleavage and polyadenylation specific factor 2)
